Organism: Caenorhabditis elegans
Source: WormBase anatomy annotations

Genes expressed here (10):
- ceh-14 (LIM/homeobox protein ceh-14): WBPaper00003981; WBPaper00042307; WBPaper00049020; 2 more
- lin-29 (C2H2-type domain-containing protein;Zinc finger transcription factor lin-29): WBPaper00055982
- lin-41 (Protein lin-41): WBPaper00061922
- mps-3 (MiRP K channel accessory Subunit): WBPaper00025063
- mpz-1 (PDZ domain-containing protein): WBPaper00028370
- pdf-1 (Pigment dispersing factor homolog pdf-1): WBPaper00041718; WBPaper00060815
- unc-17 (Vesicular acetylcholine transporter unc-17): WBPaper00049020
- unc-3 (Transcription factor unc-3): WBPaper00049020
- unc-73 (CRAL-TRIO domain-containing protein;DH domain-containing protein;Rho guanine nucleotide exchange factor 26;Triple functional domain protein): WBPaper00003027
- vab-15 (Homeobox protein vab-15): uncertain, WBPaper00029055

Genes expressed here: WBPaper00060123 (18):
- ceh-82 (Homeobox domain-containing protein)
- php-3 (Homeobox protein php-3)
- ceh-41 (Homeobox domain-containing protein)
- zfh-2 (Zinc Finger and Homeobox;Zinc finger homeobox protein 4;Zinc finger protein)
- ceh-88 (Homeobox domain-containing protein)
- lim-7 (LIM/homeobox protein lim-7)
- ceh-44 (Homeobox protein cut-like ceh-44)
- ceh-9 (Homeobox protein ceh-9)
- ceh-58 (Homeobox domain-containing protein)
- ceh-38 (Homeobox protein ceh-38;One cut domain family member)
- zag-1 (Zinc finger E-box-binding homeobox protein zag-1)
- nob-1 (Homeobox protein nob-1)
- ceh-30 (Homeobox protein ceh-30)
- ceh-100 (Homeobox domain-containing protein)
- ceh-48 (One cut domain family member)
- ceh-21 (Homeobox protein ceh-21)
- ceh-39 (Homeobox protein ceh-39)
- ceh-74 (Homeobox domain-containing protein)

Genes expressed here: WBPaper00060815 (4):
- acr-5 (Acetylcholine receptor subunit alpha-type acr-5)
- inx-19 (Innexin-19)
- oig-1 (Immunoglobulin domain-containing protein oig-1)
- flp-7 (TPMQRSSMVRF-amide 2)

Structure: PVNR
Interneuron/motor neuron, posterior ventral cord, few synapses
Identifier: WBbt:0004083
Parent terms: is a lumbar right ganglion neuron; is a PVN
